Traditional Serrated Adenoma
Homo sapiens, DisGeNET, all sources

UMLS: C1266025
Class: Neoplastic Process

Score 0.1 to 0.3 (2):
- BRAF (B-Raf proto-oncogene, serine/threonine kinase)
- KRAS (KRas proto-oncogene, GTPase)

Score below 0.1, mostly text-mined (88):
- CALR (calreticulin)
- CTNNB1 (catenin beta 1)
- TRIM21 (tripartite motif containing 21)
- EPHB2 (EPH receptor B2)
- RSPO2 (R-spondin 2)
- APC (APC regulator of Wnt signaling pathway)
- HDAC2 (histone deacetylase 2)
- MGMT (O-6-methylguanine-DNA methyltransferase)
- PTCH1 (patched 1)
- PTPRK (protein tyrosine phosphatase receptor type K)
- TGFBR2 (transforming growth factor beta receptor 2)
- TP53 (tumor protein p53)
- RNF43 (ring finger protein 43)
- RSPO3 (R-spondin 3)
- RSPO1 (R-spondin 1)
- ACTB (actin beta)
- ADH1B (alcohol dehydrogenase 1B (class I), beta polypeptide)
- ADH1C (alcohol dehydrogenase 1C (class I), gamma polypeptide)
- AQP1 (aquaporin 1 (Colton blood group))
- ATP2A3 (ATPase sarcoplasmic/endoplasmic reticulum Ca2+ transporting 3)
- CDKN1A (cyclin dependent kinase inhibitor 1A)
- CLU (clusterin)
- CREBBP (CREB binding lysine acetyltransferase)
- E2F1 (E2F transcription factor 1)
- EGFR (epidermal growth factor receptor)
- EIF4E (eukaryotic translation initiation factor 4E)
- ERBB2 (erb-b2 receptor tyrosine kinase 2)
- EZH2 (enhancer of zeste 2 polycomb repressive complex 2 subunit)
- FOXO1 (forkhead box O1)
- MTOR (mechanistic target of rapamycin kinase)
- GAPDH (glyceraldehyde-3-phosphate dehydrogenase)
- GNAS (GNAS complex locus)
- GRIA1 (glutamate ionotropic receptor AMPA type subunit 1)
- HDAC1 (histone deacetylase 1)
- HIF1A (hypoxia inducible factor 1 subunit alpha)
- ICAM1 (intercellular adhesion molecule 1)
- EIF3E (eukaryotic translation initiation factor 3 subunit E)
- IRAK1 (interleukin 1 receptor associated kinase 1)
- KRT7 (keratin 7)
- LHCGR (luteinizing hormone/choriogonadotropin receptor)
- SMAD2 (SMAD family member 2)
- MLH1 (mutL homolog 1)
- MSH2 (mutS homolog 2)
- MT-CO1 (mitochondrially encoded cytochrome c oxidase I)
- MUC2 (mucin 2, oligomeric mucus/gel-forming)
- MUC5AC (mucin 5AC, oligomeric mucus/gel-forming)
- MUC6 (mucin 6, oligomeric mucus/gel-forming (gene/pseudogene))
- MMUT (methylmalonyl-CoA mutase)
- NFE2L2 (NFE2 like bZIP transcription factor 2)
- NOS1 (nitric oxide synthase 1)
- NOS2 (nitric oxide synthase 2)
- NRAS (NRAS proto-oncogene, GTPase)
- ABCB1 (ATP binding cassette subfamily B member 1)
- PIK3CA (phosphatidylinositol-4,5-bisphosphate 3-kinase catalytic subunit alpha)
- MAPK8 (mitogen-activated protein kinase 8)
- KLK6 (kallikrein related peptidase 6)
- PTGS1 (prostaglandin-endoperoxide synthase 1)
- PTPRD (protein tyrosine phosphatase receptor type D)
- OPN1LW (opsin 1, long wave sensitive)
- SMN1 (survival of motor neuron 1, telomeric)
- SMN2 (survival of motor neuron 2, centromeric)
- SP1 (Sp1 transcription factor)
- STC1 (stanniocalcin 1)
- PRDX2 (peroxiredoxin 2)
- TGFB1 (transforming growth factor beta 1)
- TLE1 (TLE family member 1, transcriptional corepressor)
- VEGFA (vascular endothelial growth factor A)
- TRPV1 (transient receptor potential cation channel subfamily V member 1)
- H3-4 (H3.4 histone, cluster member)
- ABCG2 (ATP binding cassette subfamily G member 2 (JR blood group))
- GDF15 (growth differentiation factor 15)
- HDAC9 (histone deacetylase 9)
- PIEZO1 (piezo type mechanosensitive ion channel component 1 (Er blood group))
- BCL2L11 (BCL2 like 11)
- TUBA1B (tubulin alpha 1b)
- LEFTY1 (left-right determination factor 1)
- SEPTIN9 (septin 9)
- ACKR5 (atypical chemokine receptor 5)
- CLUH (CLUH binding protein of NUMT mRNA)
- RPL13A (ribosomal protein L13a)
- BBC3 (BCL2 binding component 3)
- HDAC7 (histone deacetylase 7)
- PAG1 (phosphoprotein membrane anchor with glycosphingolipid microdomains 1)
- BEX4 (brain expressed X-linked 4)
- PCBP4 (poly(rC) binding protein 4)
- TRPM8 (transient receptor potential cation channel subfamily M member 8)
- MIR106B (microRNA 106b)
- POTEF (POTE ankyrin domain family member F)
